# serpinf2

Organism: Homo sapiens
Source: Harmonizome dataset GeneRIF Biological Term Annotations
Set type: biological term
Association: gene-biological term associations from literature-supported statements describing functions of genes
Measurement: association by literature curation

serpin peptidase inhibitor, clade F (alpha-2 antiplasmin, pigment epithelium derived factor), member 2. This gene encodes a member of the serpin family of serine protease inhibitors. The protein is a major inhibitor of plasmin, which degrades fibrin and various other proteins. Consequently, the proper function of this gene has a major role in regulating the blood clotting pathway. Mutations in this gene result in alpha-2-plasmin inhibitor deficiency, which is characterized by severe hemorrhagic diathesis. Multiple transcript variants encoding different isoforms have been found for this gene. [provided by RefSeq, Sep 2009] (NCBI Entrez Gene Database, 5345)

Genes (2):
SERPINF2 SERPINA1
